Organism: Mus musculus
Source: Mouse Genome Informatics, Mammalian Phenotype annotations of single-gene genotypes

Genes whose perturbation gives this phenotype (2):
- Tecta (tectorin alpha): Tecta<tm2Gpr>/Tecta<+> PMID:15995703; Tecta<tm3.1Gpr>/Tecta<+> PMID:24363064
- Tectb (tectorin beta): Tectb<tm1Gpr>/Tectb<tm1Gpr> PMID:17220887

Phenotype: abnormal tectorial membrane marginal band morphology
any structural anomaly of the dense thickening of the lateral edge of the tectorial membrane
Identifier: MP:0014089
Parent terms: is a abnormal tectorial membrane morphology
